L-phenylalanine catabolic process
Rattus norvegicus, Gene Ontology annotations

The chemical reactions and pathways resulting in the breakdown of L-phenylalanine.

Identifier: GO:0006559
Synonyms: L-phenylalanine breakdown; L-phenylalanine catabolism; L-phenylalanine degradation
Parent terms: is a amino acid catabolic process; is a aromatic amino acid catabolic process; is a proteinogenic amino acid catabolic process
Aspect: biological process
Evidence codes: IBA biological aspect of ancestor; IDA direct assay; IEA electronic annotation; ISO sequence orthology

Genes annotated directly (8):
- Pah (phenylalanine hydroxylase): involved in, IDA PMID:16953590; IEA; IBA
- Il4i1 (interleukin 4 induced 1): involved in, ISO
- Hpd (4-hydroxyphenylpyruvate dioxygenase): involved in, IEA
- Gstz1 (glutathione S-transferase zeta 1): involved in, IBA; IEA
- Hgd (homogentisate 1, 2-dioxygenase): involved in, IEA; IBA
- Tat (tyrosine aminotransferase): involved in, IBA; IEA
- Pcbd1 (pterin-4 alpha-carbinolamine dehydratase 1): involved in, IDA PMID:1465414
- Fah (fumarylacetoacetate hydrolase): involved in, IBA; IEA
